protein-membrane adaptor activity (GO:0043495)
Mus musculus, miEAA, GO Annotations indirect mature

microRNAs (17):
- mmu-miR-1192
- mmu-miR-669a-3p
- mmu-miR-669a-3-3p
- mmu-miR-143-3p
- mmu-miR-340-5p
- mmu-miR-669o-3p
- mmu-miR-145a-5p
- mmu-miR-126a-5p
- mmu-miR-155-5p
- mmu-miR-223-3p
- mmu-miR-17-5p
- mmu-miR-7b-5p
- mmu-miR-30e-5p
- mmu-miR-124-3p
- mmu-miR-19b-3p
- mmu-miR-34b-5p
- mmu-miR-495-3p
